Relations of Homo sapiens UBE2B in MSigDB transcription factor motif sets, through Pathway Commons

UBE2B has its expression controlled by ARNT; ATF3; CREB1; ETS2; FOXA1; FOXO4; GATA1; GTF3A; LMO2; MAX; MAZ; MYC; NFE2L1; PAX4; PGR; REPIN1; SP1; SPZ1; SREBF1; XBP1.